# ZFX (zinc finger protein X-linked)

Organism: Homo sapiens
Source: ChEA3 tissue library, retina
Content: genes co-expressed with the factor in samples of this tissue

Co-expressed genes (300):
RLIM, ZNF543, BACH1, BRWD1, VMA21, XIAP, WNK3, ATRX, TASP1, ZNF91, EID2B, SLC16A6, UBR1, ZNF544, DMD, POLA1, STAG2, ZNF780B, BNIP2, ACBD5, ANP32E, CLPX, ANKRD12, DYRK1A, ZNF880,
MORC3, ZNF805, DPP8, CFAP47, ZNF236, TRAPPC8, AMMECR1, RP3-400B16.2, PDE8A, RAD54B, LIFR, ZBTB46, TTC33, ARHGAP10, PPP3R1, TIAM1, CSTF1, ZNF418, CRKL, CEP44, SV2B, SLC4A7, YPEL2, ZNF136, RRP1B,
GALK2, GOLIM4, FAM20B, PDE4D, GPM6B, DIP2A, RP11-632K20.7, ZNF700, USP16, MFSD11, USP32, NSFP1, BTBD3, ATP6V1A, ITSN1, PHF20, ARHGAP12, CEACAM16, CEP192, GAN, KLHL15, KDM6A, DHTKD1, TTBK2, ZNF573,
NRIP1, DENND4A, CRX, SYDE2, WDR7, CAMSAP1, ZNF791, HECTD1, RIMS2, SNTB2, URI1, ULK4, CHD6, RP11-707M1.1, TMX4, GUCY2F, CACNA1F, KCNH5, BCLAF3, FBXL17, ITPR2, CEP112, AGTPBP1, H4C2, RS1,
RP4-791K14.2, RBP3, FSBP, ENO1P4, MINDY2, GNB1, ARK2N, STPG2, GUCA1B, SLC9A6, HNRNPH2, ZNF14, ACOX1, FAM199X, PDCL, FAM169A, ZNF625, ZNF564, CPE, CHD9, CCSAP, CBX8, PRKD3, FSCN2, DISC1,
MAP3K1, CT45A11P, RP11-667F9.1, ABHD17B, BBS9, CCDC7, VWA8, EVI5, BANP, PCDH15, BRD1, AIPL1, OR5P3, RP11-582E3.4, GPR160, DHX16, FAM171B, CADM2, BRWD3, DNAJB14, STAT5B, APPL1, AQP4, FMN1, SPECC1L,
SEC62, NUFIP2, RP5-1136G13.1, PRELID2, TIGD4, WAPL, SLC4A10, UBL3, KRT8P46, LRRC37A15P, SFMBT2, TTC39C, TMEM107, PRPH2, RP11-849F2.7, KIF16B, PDE6A, SCAPER, CDK13, ZNF525, CPLX4, ZBED1, MAP7, PHLPP2, AL356053.1,
WDR20, ABCA4, GK, ANO2, USP9X, AC025335.1, RP1, WDR47, EIF1AX, CTD-3138B18.4, TMEM237, RP11-237P21.1, MAPK1, ZRANB1, RALGAPA1, TRPC1, ZNF782, ALKBH5, CNKSR2, FBXL3, AC007389.1, ZNF709, ARL13B, TMF1, RP11-99E15.3,
CCDC146, EXOC6, PPP1R3C, UNC119, CASP8AP2, RIMS1, NT5C1A, TMEM215, EXOC8, CLCN4, LIN7C, PARGP1, ELOVL4, RASSF2, RPS6KA6, ATF7IP2, ELSPBP1, TCF20, AC011330.5, DNAAF11, THOC2, SETD3, DGKE, USH2A, SYP,
TTC3P1, RNF170, ZNF808, LYST, DLG4, CHIC1, MINAR1, DIS3L, JAK2, PGK1, NEK1, H2AZ2, RP11-528M18.3, IMPG1, LNPEP, KRT18P33, GUCY2D, KIAA0513, CCDC43, MID2, ZDBF2, KCNV2, BHLHE23, ARPIN-AP3S2, GLUL,
PDE8B, CCSER1, FABP12, BBS7, AC026348.1, ABCD2, GDF10, KRT222, CNGA1, THSD7B, TRAJ44, AKAP10, TBC1D12, GAD1, TNRC6B, HOOK1, TRAJ38, AGGF1, AF165138.7, PLA2G12B, DDX6, HPS5, ZNF699, ZDHHC2, TXLNG,
NBR1, ACSL3, MTA2, LPGAT1, TF, TMEM196, THSD1, MTHFD1P1, SCG2, NDFIP2, SAG, IMPG2, MIMS1, RPGRIP1, BRINP3, EPCIP, ACSL6, LMTK2, NDRG3, TRDN, GPATCH11, TLCD5, RABGEF1, SLC25A25, AL513412.1
